# syncytium

Organism: Drosophila melanogaster
Source: FlyEnrichr library Anatomy GeneRIF Predicted zscore
Set type: genes predicted for the term from their co-expression with genes already linked to it

Genes (13):
Ptp69D Set1 Pak EcR PDZ-GEF Eph chif kis kug AGO1 par-1 trio Girdin
